D-amino-acid oxidase activity
Homo sapiens, Gene Ontology annotations

Catalysis of the reaction: a D-alpha-amino acid + H2O + O2 = a 2-oxocarboxylate + H2O2 + NH4+.

Identifier: GO:0003884
Parent terms: is a primary methylamine oxidase activity
Child terms with annotated genes: D-aspartate oxidase activity (1); glycine oxidase activity (1); D-glutamate oxidase activity (1)
Aspect: molecular function
Evidence codes: EXP inferred from experiment; IBA biological aspect of ancestor; IDA direct assay; IEA electronic annotation; IMP mutant phenotype

Genes annotated directly (2):
- DAO (D-amino acid oxidase): enables, IDA (has input D-serine) PMID:12364586; IDA PMID:16616139; EXP PMID:17088322; IDA (has input D-dopa) PMID:17303072; 21 more
- DDO (D-aspartate oxidase): enables, IEA
